Organism: Mus musculus
Source: TFLink, small-scale evidence

Targets (9):
- Bub1 (BUB1, mitotic checkpoint serine/threonine kinase): inferred by curator [TRRUST]; PMID 15060276, 29087512
- Cdkn2d (cyclin dependent kinase inhibitor 2D): chromatin immunoprecipitation assay, inferred by curator [GTRD, TRRUST]; PMID 15060276, 29087512, 27924024
- Dll3 (delta like canonical Notch ligand 3): chromatin immunoprecipitation assay, inferred by curator [GTRD, TRRUST]; PMID 29087512, 27924024, 19389376
- Dll4 (delta like canonical Notch ligand 4): chromatin immunoprecipitation assay, inferred by curator [GTRD, TRRUST]; PMID 24257627, 29087512, 27924024
- Hes5 (hes family bHLH transcription factor 5): chromatin immunoprecipitation assay, inferred by curator [GTRD, TRRUST]; PMID 22714260, 29087512, 27924024
- Pdgfra (platelet derived growth factor receptor, alpha polypeptide): chromatin immunoprecipitation assay, inferred by curator [GTRD, TRRUST]; PMID 17442807, 29087512, 27924024
- Phox2a (paired-like homeobox 2a): inferred by curator [TRRUST]; PMID 29087512, 9435282
- Rnd3 (Rho family GTPase 3): chromatin immunoprecipitation assay, inferred by curator [GTRD, TRRUST]; PMID 27924024, 29087512, 21435554
- Tph2 (tryptophan hydroxylase 2): chromatin immunoprecipitation assay, inferred by curator [GTRD, TRRUST]; PMID 29087512, 27924024, 19542360

Transcription factor: Ascl1 (achaete-scute family bHLH transcription factor 1)
